# LUZP1-20508642-ESCS-MOUSE

Organism: Mus musculus (genes given as human orthologs)
Source: Harmonizome dataset ChEA Transcription Factor Targets 2022
Set type: transcription factor
Association: target gene-transcription factor associations from low-throughput or high-throughput transcription factor functional studies
Measurement: association by data aggregation

Genes (1477):
SF3A1, HACL2, REXO1, AHR, NXPH3, SLC16A7, MGAT4C, ASCL4, AVIL, SGSM2, PNPT1, DCAF4, FZR1, IGFBP3, SUPT6H, NEFH, LLPH, SOBP, TJP3, GRIA1, PATZ1, IPMK, MATK, ROS1, TEKT3,
NKX2-1, LRRC3, FIG4, GABRP, ATAD5, DHRS13, DACT1, RPS15, HECTD1, NFIC, DHRS7B, BEST3, TTC1, RHOBTB1, DDX50, LGALS9, TBATA, EPAS1, SPIC, RAP1GAP2, ATPAF2, MTRF1L, NODAL, FGF12, TMEM63C,
ULK2, ESYT1, TMBIM4, ANGEL1, TEX2, CNPY2, RASD1, PLN, YWHAQ, CDC34, GADD45B, OBSCN, HBS1L, CDH23, TBC1D15, SDC1, ALDH3A2, PRKCA, CDKL1, ITGB3, HDDC2, PKIB, RNF130, CD300LB, TSPYL1,
ANKRD36, SLC6A4, RASSF5, APAF1, RCVRN, PA2G4, ALOX12B, RUFY1, TOB1, ACSS3, XPO1, PPP1R13B, THOC5, NEK10, ASPA, HAVCR2, VWC2, AKAP7, WIF1, NAP1L1, SOCS7, SYNRG, DIP2A, NHSL1, CIMAP1D,
NOVA1, ADORA2B, TCF7, ZCCHC10, TBX21, HECA, ATG5, AP2B1, PURB, WFIKKN2, TNIP1, ALOX12, RPF2, MED23, RSPO3, CNOT8, FTCD, NEUROD4, ENPP1, DDC, PLD6, KCNJ12, ACTG1, RAB21, GEN1,
RFX6, CASC3, HMG20B, PPP2CA, HNRNPH1, AKAP10, CELF5, NUAK1, RAET1E, ANO4, HDAC5, DNAJB12, BOD1, CANX, SCAMP4, ZDHHC17, ATOH7, HDAC9, AKAP1, GLRA1, AIG1, UBE2QL1, NUDCD3, PSME4, UQCR11,
BLMH, TMEM26, HDAC2, RANBP17, RYR2, OSBP2, UGP2, STX11, SAV1, GJA1, PPIL4, CYFIP2, FGF18, TAC4, TMCC3, PLA2G3, VRK2, EPN2, BCL11A, SBNO2, GRB2, MTMR4, MRC2, CDKL3, CSNK1D,
FAM162B, CPM, PIP4K2C, GNA15, DLK1, LRRC10, NMBR, ZPBP, ST6GALNAC2, NUP37, LINGO3, MIER2, ATP10B, TRIM25, PITPNM3, EFCAB3, LEAP2, AP1B1, CHAC2, C1D, PALM, SNX11, CDC42EP4, SLIT1, RNF145,
SNRPD3, FAM161A, SPNS3, PCSK4, POLR2A, MCTP1, ALDH1L2, MDGA2, LTA4H, KCNS3, CCDC69, SUZ12, FANCL, SLC5A10, RAD51AP2, MYBBP1A, CHGA, UNC5B, FRS2, MAP4K5, PTTG1, GRIN2C, INPP5J, LILRB4, TTC19,
NT5DC3, MINK1, HERC4, SSH2, TEX14, SLC22A5, MYCN, PIP5K1C, DNMT3L, TRIB2, GABRG2, CCM2, REL, PRDM1, CCNG1, TAAR9, PRF1, FABP6, LRP11, RTN1, GGT1, SLC2A12, ID2, CMPK2, COMMD1,
TBX2, ERAP1, SACK1G, ALOX15, CRK, RUFY2, LSM11, MEOX1, FAM117A, VNN1, LTC4S, DERL3, CENPV, SLC16A10, CCR7, RPS26, TSPAN8, MAP3K14, GRAP, NRXN3, KCNMB4, NCOA7, NOL11, SIRT6, CARTPT,
FBXO7, GPX4, PCBD1, WNT3, PRPS1L1, CRYBA1, SAR1B, YPEL2, CDK4, NFKBIA, PAWR, LIMK2, LRRTM3, LIMS1, MMP19, GNA11, COX10, C1QL1, TIMD4, MNT, AXIN2, GSTT4, SLC22A4, PCNT, AMH,
HSD17B6, USP22, NIPSNAP1, TMEM100, CHCHD10, CCL14, FYN, KCTD4, PES1, CRLF3, TACR2, STK11, SRGN, ESR2, NIPAL4, EGLN3, MAX, HUS1, SERINC1, REV3L, ERH, GRM6, HAPLN1, SHPRH, DUSP14,
ATP2B1, NPM1, REEP3, DDT, PWP1, MFAP3, SAR1A, IL12B, NGFR, TRAF3IP2, ADAM11, CHST3, GDF10, REPS1, ZFP2, NPR3, GPX3, GALNT4, TRIM7, CCDC38, CREB3L3, YLPM1, TNFAIP3, PLXNC1, FZD2,
NOL10, RDH16, ADI1, ESR1, TBC1D9B, CNRIP1, KCNIP1, SLC25A17, SUSD2, GJD3, LIMD2, RAPGEF6, CCAR1, STX8, WSB1, RIN3, TET1, PAPOLG, NR2E1, STX7, LIN28B, IRAK3, ADAT2, MYH10, CXCL16,
RND2, CAPS2, LATS1, CASP14, DLX4, TRPV2, ABCC3, SLC47A1, TAAR1, EGR2, APLP2, CDK5RAP3, PER1, INHBC, MRPS24, TMPRSS9, SLC36A1, SMG6, SH3RF3, INCA1, PPIF, NDUFS7, ESRRB, PMCH, NAMPT,
NAB2, NFYB, COL1A1, RAP1B, DOHH, SAMD3, CCDC138, TPD52L1, AURKB, ALX1, TIMM13, STAT2, AIRE, PSMD12, TMEM220, FRK, PIPOX, UTP18, AKAP12, CDC6, SMTNL2, PRIM1, NPRL3, POFUT2, TRDN,
PAPOLA, TNS3, PLCD3, SPARC, DAPK3, EFTUD2, FNIP1, TUG1, ICAM2, MUC1, TDO2, ENPP3, RHBDF1, POLR3B, PROP1, SLC35E3, MYO18A, HIC1, SH3PXD2B, ABCA5, RWDD1, IRF4, SLC38A10, CDK5R1, ITGA7,
SUOX, BAZ2A, CLVS2, HAND1, SEC24A, KCNC2, ACTR2, PDLIM4, FAM184A, PTPRK, SIM1, SPRED2, TMEM18, HAL, ALDH3A1, E2F7, ANKFY1, IL3, CDK17, KCNMB1, ERBB3, NTN1, SOCS2, SPOCK2, MBTD1,
NME1, CACNG5, RPH3AL, ELK3, HPCAL1, TTLL6, UPB1, ZFR2, SPTLC2, GRB10, B3GNT2, COL10A1, TAAR5, MYO1G, NR1H4, OTP, RASGEF1C, CCDC88A, HACE1, NRN1, FAM20A, PANK3, PWWP2A, TMTC2, EFNA2,
NF2, WASF1, SGK1, MAP2K3, KIF2B, NT5C1B, TUBE1, SUN3, GLS2, BTG1, FOXM1, PPP3R1, SMARCB1, SLC6A3, HOXB1, IYD, SCGB3A1, SYDE1, RDM1, SUMO3, MRPS12, F13A1, PAN2, ETAA1, XPOT,
MSI2, UPP1, ARHGAP18, TMC6, PITPNC1, CNOT2, SERPINA10, MYB, CPEB4, OPRM1, LGR5, GSTZ1, FBXW7, MRPL45, MARCKS, PPP1R3G, TBXA2R, RMND1, RTKN2, CPSF2, NSG2, TFAM, RRM2, HS3ST3B1, DTNB,
RPS27A, DCN, SLC29A3, ARID2, GAL3ST1, RNF222, BSG, GPHN, CDRT4, EHBP1, SNRPF, TMIGD1, SEC14L1, GLIPR1L2, MED13, TAF1B, HBQ1, USP44, FOXJ1, LIN7A, PHYHIPL, XRCC3, NUP107, MAP3K3, LSM7,
CLU, SIRT1, DCBLD1, CNN2, GPR6, CORO6, GLOD4, RSPH4A, SGCD, RNFT1, MAML1, MMD, DSE, MAT2B, POLG2, CISD1, DDIT4, LMNB2, FBXW11, TSPAN15, SLC25A16, SLC39A5, AFTPH, FAM13C, SQSTM1,
NEUROD2, REEP6, RPA1, ABR, CDK1, ADO, DTX3, TLX3, CCT6B, DYRK2, DNA2, LYRM7, CRADD, UBB, TEKT1, ZBTB24, NCOA1, NOS2, PRKCH, COBL, UBE2O, SLC25A3, WWC1, ANKRD52, CHPT1,
PEX3, ADRA1D, ADAMTS2, RNF217, PPIL6, RARA, UST, AIFM2, HINT3, POMC, PDIA6, TAAR6, GPI, SEC63, IL9R, IFNGR1, RAB3IP, NME2, STAB2, TRIM16, NDEL1, SLC16A11, VSTM2A, CHST11, RHBDL3,
CCL2, DOC2B, HEBP2, SHPK, SETD3, GDI2, IL22, GRIN3B, PLEKHG1, MICAL1, PSEN1, GFPT2, GNS, PECAM1, ZMIZ2, HINT1, SESN1, TCP11L2, PIK3IP1, GEMIN5, HS3ST6, GRIK2, MSRB3, LUM, RNF185,
JMJD1C, TAB2, GAMT, HK1, CDK19, OMG, RHBDD3, FBXO33, ASGR2, NUDCD2, MTHFD1L, MYPN, STAC2, ATP8B3, NTSR2, GABRA1, BAZ1A, DNMT3A, STXBP4, YEATS4, UTRN, RNF43, SUPV3L1, BICC1, TENT4A,
PRSS38, NEDD1, NF1, DDX21, NUMB, DHX58, CKAP4, PITPNA, ADAM19, KLF16, APEX1, EDIL3, KRR1, VPS53, USP32, KPNA2, GREB1, IL20RA, MED9, CCDC85A, KIF3A, FBXL20, RHOB, SLC38A6, ZBTB7A,
EWSR1, CDHR3, CYB5D2, HS1BP3, FOS, CCDC88C, NCOA2, COL23A1, SDR9C7, TOP3A, SMURF2, TEKTL1, TMTC3, NTS, PNO1, GPR75, ITGAE, MYBPC1, LRRIQ1, EVI2A, FGD6, DDX56, MADCAM1, PLA2G12B, RAB32,
DXO, SYT1, ARSG, ASCC2, BBS10, CCNJL, DNAJB9, IAH1, GNAZ, FBLN5, URGCP, SMYD4, ARMC2, FRMD6, CABIN1, CCDC28A, GGNBP2, EMID1, SLFN14, OSTM1, NIN, AHSA1, B4GALNT1, SIPA1L1, PEX13,
ENGASE, RNF41, MAP3K5, RAB11FIP4, AEBP1, NOG, DOCK2, TADA2A, HNRNPAB, RPRML, LGALS8, GABRB2, TIMM22, GOSR2, TRMT11, SMTN, ACKR5, PBLD, DRG1, RRP1, TCF3, MSGN1, ASAP2, IKBIP, RPTOR,
RHOT1, PRDM4, SLC13A2, ZC3H10, PAH, ITPK1, ATXN7L1, ETV1, SLC22A23, VEZT, ARL4D, VGLL2, CABP7, CUEDC1, DDX52, INF2, CSTB, ZZEF1, SYN3, RNF126, YWHAE, IMMP2L, ARHGAP9, SLC35D3, MYF5,
ANK3, PHOSPHO1, PHLDA1, DNAJC12, F2RL1, ECHDC1, KRT14, ADORA2A, OXSR1, NXPH4, EID3, PIAS4, ZNHIT3, ADAMTSL5, GJC3, EGFR, SNX3, DRG2, SLC41A2, MYL4, UQCR10, CCDC6, ABHD15, THEMIS, ELANE,
ITGB2, NAGLU, PTPRG, ANKRD40, FSTL3, RGS17, SERTAD2, ARG1, GPX5, HSP90B1, TMEM107, TBCD, PRKAR2B, PEX7, TMEM11, FLT4, CCDC42, HMGA2, TMEM229B, PMP22, SSTR2, OSBPL7, TBC1D10A, ATOX1, GSTT2,
HAVCR1, ANKS1B, PELI1, TBC1D7, GZMM, LLGL2, SAMD5, SEC23A, PTPN21, LHX1, BCR, PHF12, ANKRD24, PPP1R14C, CNTROB, ALKBH5, TRIM37, SLC17A8, EPM2A, USP43, MED16, PFKL, MYL7, ORMDL3, EDAR,
IGFBP1, DHX40, RABEP1, ANXA6, PRMT2, SIX1, FABP7, CCDC59, SOX30, KREMEN1, RNF157, DHRS7, PRPSAP2, METTL1, SNAP47, PTCH1, IFNG, NMT1, L3MBTL3, SEZ6, POMT2, EFCAB9, CITED2, R3HDM2, SPAG9,
DRAM1, PPFIA2, PGAM2, DDIT3, GRHL1, MDM2, PRKD1, CFD, MYL6B, ARHGEF15, B9D1, SFI1, TSFM, PPM1A, ASGR1, NACA, DAP, NT5DC1, MMP11, UBE2G1, LRP1, PIK3R6, MBOAT1, GDPD1, RASSF9,
FSTL4, EIF4ENIF1, GPHB5, UBLCP1, TRAF4, BRCA1, RNF146, RTN4, RFFL, SHC2, TMEM106A, PUS10, PCBP3, MYO1D, SLC5A8, TOM1L2, METAP2, GCK, SLC1A4, SCPEP1, FGF22, ZFP3, UBE2G2, POLM, CRY1,
SMOC1, CCL3, GOPC, GAS2L3, TXLNB, ZBTB4, MYO1A, DAZAP1, EEF2, CDC42SE2, ASCC3, TRHDE, SASH1, IRX1, POC1B, TLE2, WNT9B, SHMT1, NUP88, UNC119, PDSS2, FBLL1, TLE6, GRB7, UBE2N,
ANKFN1, SMPD2, ARL4A, SRCIN1, FIGNL1, ATP6V1C2, CNKSR3, TBK1, THOP1, GJC1, OSBPL8, LAMA4, MAP3K9, BTBD2, BPTF, SLC25A19, CSNK1G2, ALDH8A1, MTMR3, XTBD1, EFR3B, SLC47A2, GIPC3, DOT1L, VTA1,
DUSP6, VPS54, SLC16A9, WNT9A, WDR89, CTNNA3, RPL38, EIF4EBP2, IGF1, RASL10A, MAP2K6, RANBP2, MDH1, RGS9, IGF2BP1, SYNE1, GAS7, NPEPPS, SAP30L, APC2, ACTR6, SI, HECW1, POPDC3, BTNL9,
SLC38A12, HIVEP2, TDG, PSAP, FERD3L, MYOCD, CACNG4, LTBP2, CAND1, PLAGL1, TMEM200A, QRSL1, STAT5A, GNPTAB, SEC14L3, INHBE, NID2, PSMA6, TNFSF12-TNFSF13, ATCAY, C1QTNF2, LSS, TRIM9, LRRC20, EEA1,
EML6, NCLN, UTP20, DHX8, MYH4, PWP2, MBOAT2, CD7, NRBF2, BEND3, LEMD3, TBPL1, EFEMP1, MPRIP, THRA, SLC39A3, SMARCC2, ACYP2, KIF1C, IPCEF1, LIG3, RIC8B, ZSWIM7, DGKA, CLINT1,
SMNDC1, POLRMT, IKZF1, SMPDL3A, SLC22A16, APPBP2, MEX3D, GDF7, NMUR2, COL13A1, RPS6KB1, SLC35E4, AFF4, HEY2, HSPA4, SHISA6, B4GALNT2, CEP290, ADCY3, PIGL, SP2, KCNK13, NUBPL, VPREB3, JSRP1,
CD164, CSF2, NEUROG3, EML1, STK10, ELAC2, CHKB, WNT3A, LYST, HORMAD2, PCTP, STXBP5, HCN2, PITX1, HSF2, TRAPPC10, GALC, FBXO39, KSR1, PLXDC1, FAABTP, HCFC2, CYTH1, MYH13, SYCP3,
RAB36, MEIS1, MRM1, YKT6, GTPBP4, LARP1, TRIM11, POLR3A, SRR, PDXK, SPNS2, HELZ, CIRBP, PTCHD3, TCF21, SLC43A2, S100B, HNF1B, SPOP, SCML4, ARF1, XBP1, TSPYL4, NAV3, RBMS2,
CPSF6, NACAD, RAB5B, KDM6B, FAM110C, SHMT2, ARID5B, FBXO48, ZFC3H1, TXNRD1, PAPLN, STC2, SRGAP1, TM4SF5, UBTD2, THAP2, EYA4, NUS1P3, ASCC1, INTS2, AP3D1, ARHGAP23, PFKP, ONECUT3, ADCY1,
GALNT10, VSNL1, SMC6, ABT1, MAPK9, KIF5A, TMPO, SPMAP2, PLK5, SMARCE1, BHLHA9, NPFFR1, C2CD4C, HEATR6, ASB2, COL18A1, NKAIN2, ADARB1, STAT6, KRTAP10-4, MYF6, GLT8D2, OS9, PDE7B, ITK,
GLIPR1L1, EPYC, WNK2, KRTAP12-1, SLC6A15, MIDN, SGTA, NSF, SLC19A1, PTBP1, DIRAS1, ARHGAP27, FBXO5, NT5M, CYB5D1, VPS26A, CSRP2, PLEKHJ1, SLC35B1, TYSND1, GFOD1, ANAPC16, TRPV1, MRPS23, COL6A2,
STOX1, DDO, ARL1, MCM9, LRRN3, CEP68, KCNJ16, LIF, TRPV3, LPIN1, MYCT1, ZWINT, MYH3, RASL10B, USP36, GTF3C6, LRIG3, PCDH15, NPAS3, FUCA2, PHACTR2, DLD, CDK13, KCNJ2, FAM114A2,
TIMP3, TNS4, FASN, GNGT2, SARNP, MON2, COQ10A, FHIT, TMEM17, PREP, GDF11, NPC1L1, IL22RA2, SLC26A11, MYH2, NCOR1, AMDHD1, ABCA13, TAAR2, APOF, CCT4, FAT2, AHI1, ROCK2, DYNLL2,
SGPL1, SLFN5, UTP6, ASCL1, TMEM97, FOXO3, AGAP2, HBP1, ARHGAP5, UNC45B, ADAMTS14, CBLL1, GTF2A1, RTN4IP1, NDUFA12, NUFIP2, GGT5, GPRC6A, RFX4, PTTG1IP, ACLY, TBX4, PTPRR, POPDC1, LRRC9,
LY86, AATF, KERA, DHRS7C, UBE2D1, PERP, WDR18, EBF1, HS3ST3A1, KATNA1, GSTT1, ETV4, NUP43, IL23A, KPNB1, DLG4, CPD, CRHR1, PLK2, RASA1, SLC1A6, SLC35F1, MGAT1, ZNRF3, IKZF4,
APBA3, TNRC6C, E2F6, GLIPR1, AIPL1, TMEM132E, MCM3AP, NLRP3, SF3B5, ABCA7, ADAP2, GLP2R, CAMK2B, CACNG1, SLC36A3, LTV1, ITGA2B, SEC61G, CDC40, VEZF1, TNFRSF13B, DUSP18, NXN, TAOK1, SEC14L4,
AP4S1, CDC50B, PPA1, ZFP62, POM121L12, BCLAF1, MGAT5B, IL5, WSCD1, QTGAL, HNRNPH3, GOSR1, RTN4RL1, SOS2, OTX1, ADCY2, GNG7, COL6A1, PCMT1, HEATR5A, STAC3, ARID3A, TMT1B, CACNA1G, SLC26A3,
AGPAT3, VPS41, PTPRB, MRPL36, POLR2E, P4HA1, ARF4, ODF4, GABRA6, PELP1, VDAC1, MPG, GCC2, EFCAB5, MAP2K4, SPACA3, PSMD11, ITGB1BP1, PPM1D, MOXD1, OGDH, SREBF1, KRT24, RAD50, PPM1H,
PLEKHG3, HELB, ATP2A3, ASF1A, CS, PIK3R5, CCT2, ADAT3, IRF1, MAP2K2, VIP, JAG2, TIMELESS, SYNPR, CNOT6, PAFAH1B1, CTDSP2, NR2C1, P4HA2, CDC27, ADRA1B, OLIG3, GRM1, HOXB13, RNF112,
CHMP6, LAMA2, PPP1R12A, ZBTB2, TBC1D30, KRTAP10-10, HKDC1, MLF2, ERLEC1, SH3BP5L, S1PR4, OSM, OIT3, NUDT4, AVPR1A, SNTG2, SAXO6, MKNK2, ZC3H12D, LCP2, ACSL6, ZMAT5, FOXI1, APOB, KIDINS220,
PLEK, USP15

Study: PMID:20508642
